microRNA set: NXPH2
Species: Homo sapiens
Database: miEAA, NPInter mature

microRNAs (1):
- hsa-miR-16-1-3p
